# regulation of nucleus size

Organism: Arabidopsis thaliana
Source: Gene Ontology annotations
Aspect: biological process
Evidence codes: IBA biological aspect of ancestor; IMP mutant phenotype

Any process that modulates the size of the nucleus.

Genes annotated directly (5):
- LINC3 (little nuclei3): involved in, IBA
- AT3G03140 (Tudor/PWWP/MBT superfamily protein): acts upstream of or within, IMP PMID:30914470
- LINC2 (nuclear matrix constituent protein-like protein): involved in, IMP PMID:24308514; IBA
- LINC4 (branched-chain amino acid aminotransferase 5 / branched-chain amino acid transaminase 5 (BCAT5);little nuclei4): involved in, IMP PMID:24308514; IBA
- LINC1 (little nuclei1): involved in, IMP PMID:24308514; IBA

Identifier: GO:0097298
Synonyms: regulation of nuclear size; regulation of nuclear volume
Parent terms: is a regulation of cellular component size
